# dna ligase iv deficiency

Organism: Homo sapiens
Source: Harmonizome dataset DISEASES Text-mining Gene-Disease Association Evidence Scores
Set type: disease
Association: gene-disease associations from automated text-mining of biomedical literature
Measurement: association by text-mining

A combined T cell and B cell immunodeficiency that is caused by a mutatino in the LIG4 gene, a DNA ligase, encoding a protein essential for V(D)J recombination and DNA double-strand break (DSB) repair through nonhomologous end joining (NHEJ). Patients present with immunodeficiency and developmental and growth delay. (Human Disease Ontology, DOID_0060021)

Genes (14):
LIG4, XRCC4, DCLRE1C, NHEJ1, PRKDC, ATR, XRCC6, XRCC2, LIG1, NBN, ATM, COX5A, RAG1, RAG2
